# UDP-glucosyltransferase activity

Organism: Mus musculus
Source: Gene Ontology annotations
Aspect: molecular function
Evidence codes: IBA biological aspect of ancestor; IDA direct assay; IEA electronic annotation; ISO sequence orthology; ISS sequence or structural similarity; TAS traceable author statement

Catalysis of the transfer of a glucosyl group from UDP-glucose to an acceptor molecule.

Genes annotated directly (3):
- Poglut2 (protein O-glucosyltransferase 2): enables, ISS; IEA; ISO
- Poglut3 (protein O-glucosyltransferase 3): enables, ISS; IEA; ISO
- Poglut1 (protein O-glucosyltransferase 1): enables, IDA PMID:21949356; IDA (has input Crb2) PMID:26496195; TAS; ISS; 3 more

Further genes annotated to more specific terms (12):
Ugt3a1, Uggt1, Ugt8a, Epm2a, Gys1, Ugt3a2, Gys2, B3glct, Alg5, Gyg1, Ugcg, Uggt2

Identifier: GO:0035251
Parent terms: is a UDP-glycosyltransferase activity; is a glucosyltransferase activity
Child terms with annotated genes: UDP-glucose:glycoprotein glucosyltransferase activity (2); alpha-1,4-glucan glucosyltransferase (UDP-glucose donor) activity (3); dolichyl-phosphate beta-glucosyltransferase activity (1); ceramide glucosyltransferase activity (2); glycogenin glucosyltransferase activity (1); flavanone 7-O-beta-glucosyltransferase activity (1); isoflavone 7-O-glucosyltransferase activity (2); EGF-domain serine glucosyltransferase activity (3); O-fucosylpeptide 3-beta-glucosyltransferase activity (1)
